Organism: Homo sapiens
Source: Enrichr library Rummagene kinases
Set type: gene sets mined from supplementary tables of open-access papers
Resource: https://rummagene.com/

Genes (96):
- ANK3 (ankyrin 3)
- RBMS3 (RNA binding motif single stranded interacting protein 3)
- MAF (MAF bZIP transcription factor)
- SAA2 (serum amyloid A2)
- MTUS1 (microtubule associated scaffold protein 1)
- AR (androgen receptor)
- ENPP5 (ectonucleotide pyrophosphatase/phosphodiesterase family member 5)
- TGFBR1 (transforming growth factor beta receptor 1)
- OLFML1 (olfactomedin like 1)
- GPC1 (glypican 1)
- CD38 (CD38 molecule)
- GABRE (gamma-aminobutyric acid type A receptor subunit epsilon)
- MX2 (MX dynamin like GTPase 2)
- PCMTD2 (protein-L-isoaspartate (D-aspartate) O-methyltransferase domain containing 2)
- SCN3A (sodium voltage-gated channel alpha subunit 3)
- NCKAP5 (NCK associated protein 5)
- PFKL (phosphofructokinase, liver type)
- MALT1 (MALT1 paracaspase)
- NHLH1 (nescient helix-loop-helix 1)
- BCL2L1 (BCL2 like 1)
- PDE3A (phosphodiesterase 3A)
- ELMO1 (engulfment and cell motility 1)
- APOB (apolipoprotein B)
- UTP20 (UTP20 small subunit processome component)
- PSPH (phosphoserine phosphatase)
- SCN9A (sodium voltage-gated channel alpha subunit 9)
- TTC14 (tetratricopeptide repeat domain 14)
- ZNF521 (zinc finger protein 521)
- CRISPLD2 (cysteine rich secretory protein LCCL domain containing 2)
- SPATA13 (spermatogenesis associated 13)
- KAZALD1 (Kazal type serine peptidase inhibitor domain 1)
- LEP (leptin)
- RGS20 (regulator of G protein signaling 20)
- N4BP2 (NEDD4 binding protein 2)
- SAA1 (serum amyloid A1)
- DUSP1 (dual specificity phosphatase 1)
- IL6 (interleukin 6)
- TSPO (translocator protein)
- OLFM2 (olfactomedin 2)
- IGF1 (insulin like growth factor 1)
- SLC35A3 (solute carrier family 35 member A3)
- SRGN (serglycin)
- LGI4 (leucine rich repeat LGI family member 4)
- TMEM168 (transmembrane protein 168)
- HNRNPA3 (heterogeneous nuclear ribonucleoprotein A3)
- TCF4 (transcription factor 4)
- PCDH9 (protocadherin 9)
- ENC1 (ectodermal-neural cortex 1)
- MBNL2 (muscleblind like splicing regulator 2)
- GLYCTK (glycerate kinase)
- SCUBE3 (signal peptide, CUB domain and EGF like domain containing 3)
- EPHB3 (EPH receptor B3)
- SLCO4C1 (solute carrier organic anion transporter family member 4C1)
- SNRPE (small nuclear ribonucleoprotein polypeptide E)
- B4GALT6 (beta-1,4-galactosyltransferase 6)
- RNPEP (arginyl aminopeptidase)
- SLC7A2 (solute carrier family 7 member 2)
- EZR (ezrin)
- IGSF10 (immunoglobulin superfamily member 10)
- ANGPT4 (angiopoietin 4)
- AVPR1A (arginine vasopressin receptor 1A)
- ACAN (aggrecan)
- TBC1D1 (TBC1 domain family member 1)
- IGF2BP3 (insulin like growth factor 2 mRNA binding protein 3)
- GPM6B (glycoprotein M6B)
- FAM171A2 (family with sequence similarity 171 member A2)
- FZD3 (frizzled class receptor 3)
- TSPAN1 (tetraspanin 1)
- TMEM165 (transmembrane protein 165)
- ITGA3 (integrin subunit alpha 3)
- ENPP4 (ectonucleotide pyrophosphatase/phosphodiesterase 4)
- COL7A1 (collagen type VII alpha 1 chain)
- RPA2 (replication protein A2)
- TAFA2 (TAFA chemokine like family member 2)
- KCNAB1 (potassium voltage-gated channel subfamily A regulatory beta subunit 1)
- ZNF704 (zinc finger protein 704)
- MET (MET proto-oncogene, receptor tyrosine kinase)
- CEP290 (centrosomal protein 290)
- GRB14 (growth factor receptor bound protein 14)
- HAPLN1 (hyaluronan and proteoglycan link protein 1)
- DYNC1I1 (dynein cytoplasmic 1 intermediate chain 1)
- LRRC4C (leucine rich repeat containing 4C)
- MX1 (MX dynamin like GTPase 1)
- DUSP2 (dual specificity phosphatase 2)
- ZNF423 (zinc finger protein 423)
- IGF2BP1 (insulin like growth factor 2 mRNA binding protein 1)
- MICALL1 (MICAL like 1)
- POSTN (periostin)
- SFRP2 (secreted frizzled related protein 2)
- EFS (embryonal Fyn-associated substrate)
- RUNX1T1 (RUNX1 partner transcriptional co-repressor 1)
- AGFG2 (ArfGAP with FG repeats 2)
- RC3H1 (ring finger and CCCH-type domains 1)
- TRIM63 (tripartite motif containing 63)
- GSN (gelsolin)
- GADD45A (growth arrest and DNA damage inducible alpha)

Set: PMC6308911-mmc1.xlsx-ChEA IR IGH NGH-Unnamed 17 INSR
Study: PMC6308911
